Kinase: PLK2 (polo like kinase 2)
Species: Homo sapiens
Database: KEA3, STRING.bind library
Content: physical partners from STRING

Interacting proteins (137):
A1BG-AS1, AARS1, AARS2, ANAPC4, AURKA, AURKB, AURKC, BIRC5, BORA, BUB1, BUB1B, BUB3, CDC16, CDC20, CDC20B, CDC23, CDC27, CDC42, CDCA5, CDCA8, CDK1, CDK14, CDK15, CDK16, CDK17,
CDK18, CDK2, CDK3, CDK5RAP2, CENPE, CENPN, CEP135, CEP152, CEP63, CEP97, CETN1, CETN2, CETN3, CHEK1, CIB1, CKAP5, CLASP1, CLASP2, CLIP4, CNTRL, CPAP, FOXM1, FZR1, H2AZ1, H2AZ2,
H2BC1, H2BC26, HAUS6, HSP90AA1, HSP90AB1, HSP90B1, INCENP, KIF18A, KIF18B, KIF19, KIF22, KIF24, KIF2A, KIF2B, KIF2C, KIF6, KNTC1, MAD2L1, NCAPD3, NCAPG2, NCAPH2, NCOA5, NDC80, NUAK2, NUDC,
NUF2, NUP98, PAFAH1B1, PDS5A, PDS5B, PLK4, PPP1CA, PPP1CB, PPP1CC, PPP2CA, PPP2CB, RAB11A, RAB11B, RAC1, RAC2, RAC3, RAD21, RAD21L1, REC8, RPS27A, RPS6KA2, SFI1, SGO2, SMC1A, SMC1B,
SMC2, SMC3, SMC4, STAG1, STAG2, STAG3, SUN1, TEN1-CDK3, TONSL, TPX2, TRAP1, TSC1, TTK, TUBA1A, TUBA1B, TUBA1C, TUBA3C, TUBA3D, TUBA3E, TUBA4A, TUBB, TUBB2A, TUBB2B, TUBB4A, TUBB4B,
TUBB8, TUBB8B, TUBD1, TUBG1, TUBG2, TUBGCP2, TUBGCP3, TUBGCP6, UBE2C, UBE2I, WDR38, ZWILCH
